Organism: Homo sapiens
Source: Harmonizome dataset GO Molecular Function Annotations 2015
Set type: molecular function

Genes (11):
AKAP11 SH3RF2 STAU1 PPP1R15A FER PHACTR1 PHACTR4 KCNQ1 PHACTR3 LILRB1 PPP1R9B

Set: protein phosphatase 1 binding
Interacting selectively and non-covalently with the enzyme protein phosphatase 1. (Gene Ontology, GO_0008157)
Link: http://amigo.geneontology.org/amigo/term/GO:0008157
